GO term: glycine:2-oxoglutarate transaminase activity
Species: Canis lupus familiaris
Database: Gene Ontology annotations
Description: Catalysis of the reaction: glycine + 2-oxoglutarate = glyoxylate + L-glutamate.
Identifier: GO:0047958
Synonyms: glutamate-glyoxylate transaminase activity; glycine:2-oxoglutarate aminotransferase activity; L-glutamate:glyoxylate aminotransferase activity
Parent terms: is a amino acid transaminase activity
Aspect: molecular function
Evidence codes: IEA electronic annotation

Genes annotated directly (1):
- AADAT (aminoadipate aminotransferase): enables, IEA
